signaling in T cells (I) (M35.0)
Homo sapiens, Blood transcription modules (Li and others, 2014)

Genes (14):
EGR1, JUN, ATF3, GZMB, IFNG, IL2RA, TNF, TNFRSF4, PRF1, FOS, FASLG, JUNB, TNFRSF9, FOSB
